microRNA set: Rassf2
Species: Mus musculus
Database: miEAA, miRTarBase mature

microRNAs (9):
- mmu-miR-1187
- mmu-miR-181a-5p
- mmu-miR-466a-5p
- mmu-miR-466d-5p
- mmu-miR-466e-5p
- mmu-miR-466i-5p
- mmu-miR-466k
- mmu-miR-466l-5p
- mmu-miR-466p-5p
